# Cardiomyocyte, Myocardium

Organism: Homo sapiens
Source: CellMarker 2.0
Tissue: Myocardium
Condition: normal

Marker genes (9):
- COL1A1 (collagen type I alpha 1 chain): experiment (PMID 35286475)
- HADHA (hydroxyacyl-CoA dehydrogenase trifunctional multienzyme complex subunit alpha): experiment (PMID 31604922)
- NPPA (natriuretic peptide A): experiment (PMID 35286475)
- POSTN (periostin): experiment (PMID 35286475)
- RYR2 (ryanodine receptor 2): experiment (PMID 35286475)
- TGFB1 (transforming growth factor beta 1): experiment (PMID 35286475)
- TtnISO: experiment (PMID 35286475)
- XIRP2 (xin actin binding repeat containing 2): experiment (PMID 35286475)
- αActinin: experiment (PMID 31604922)

Cell Ontology: CL:0000746
Papers: TFPa/HADHA is required for fatty acid beta-oxidation and cardiolipin re-modeling in human cardiomyocytes. Nature communications 2019 (PMID 31604922) | Chronic isoprenaline/phenylephrine vs. exclusive isoprenaline stimulation in mice: critical contribution of alpha 1-adrenoceptors to early cardiac stress responses. Basic research in cardiology 2022 (PMID 35286475)
